endonucleolytic cleavage to generate mature 3'-end of SSU-rRNA from (SSU-rRNA, 5.8S rRNA, LSU-rRNA)
Dictyostelium discoideum, Gene Ontology annotations

Endonucleolytic cleavage at the 3'-end of the SSU-rRNA from an originally tricistronic rRNA transcript that contained the Small Subunit (SSU) rRNA, the 5.8S rRNA, and the Large Subunit (LSU) rRNA in that order from 5' to 3' along the primary transcript, to produce the mature end of the SSU-rRNA.

Identifier: GO:0000461
Parent terms: is a endonucleolytic cleavage of tricistronic rRNA transcript (SSU-rRNA, 5.8S rRNA, LSU-rRNA); is a rRNA 3'-end processing; part of maturation of SSU-rRNA from tricistronic rRNA transcript (SSU-rRNA, 5.8S rRNA, LSU-rRNA)
Aspect: biological process
Evidence codes: IBA biological aspect of ancestor

Genes annotated directly (1):
- rps21 (40S ribosomal protein S21): involved in, IBA
